# kainate selective glutamate receptor activity

Organism: Xenopus tropicalis
Source: Gene Ontology annotations
Aspect: molecular function
Evidence codes: IBA biological aspect of ancestor

An ionotropic glutamate receptor activity that exhibits fast gating by glutamate, acts by opening a cation channel permeable to sodium and potassium, and for which kainate is an agonist.

Genes annotated directly: enables, IBA (5):
- grik1 (glutamate receptor, ionotropic, kainate 1)
- grik2 (glutamate receptor, ionotropic, kainate 2)
- grik3 (glutamate receptor, ionotropic, kainate 3)
- grik4 (glutamate receptor, ionotropic, kainate 4)
- grik5 (glutamate receptor, ionotropic, kainate 5)

Identifier: GO:0015277
Parent terms: is a glutamate-gated receptor activity; is a potassium channel activity; is a ligand-gated sodium channel activity
